Organism: Homo sapiens
Source: ChEA3 tissue library, hematopoietic
Content: genes co-expressed with the factor in samples of this tissue

Co-expressed genes (300):
HMGA1P7, CORT, TMEM178A, GALNT8, SRSF9P1, MRPS33P2, BMAL1, OR2L13, AC019206.1, RP4-607J2.1, IGHVII-60-1, RP11-359H18.2, RP11-159H10.4, PCDH12, RP11-753E22.2, HAUS4P1, METTL18, SLC25A15P3, PHACTR2P1, RP11-44N17.1, RP11-214K3.25, TOMM22P5, TRPC5OS, UCK1, RIPK3,
SLC25A17, TMEM273, FOXA3, TRIM34, SMTNL1, ZSWIM6, YEATS2, NDUFAF5, KCTD3, AC138028.1, PLAG1, RNF113B, CCDC134, RNF212, RP4-814D15.1, NUTF2, HMGB1P18, CTD-2022H16.3, FBXO5, ERI1, HOXA10-HOXA9, RPS17P14, RP11-101P17.14, RPS15AP24, RPSAP69,
CNGA4, RP11-680L20.1, RP11-810O3.2, RP11-585F1.6, RP11-348M3.2, OR4A6P, RP11-57C19.6, PPIAL4C, VN1R25P, VN1R37P, PRR14L, RP11-598P20.3, ZNF174, CHEK1, RDH14, MRAP, RP11-231P20.5, IGHV1OR15-3, RP3-391O22.3, PSMA6, PEMT, ZNF283, RP11-142C4.4, PLS1, POFUT3,
KRT18P22, MAGEE1, VPS33B, TBC1D31, CTB-158E9.2, RP11-570J4.1, MYNN, STAG1, RP11-55J15.2, PDK1, VN1R40P, MAN1A2, IMPDH1P10, RP11-329N22.2, LDB2, IGKV2D-24, RP11-822E23.6, UBASH3B, PPP2CB, TMEM94, UBA52P7, BAHD1, PPARGC1B, RP11-441M10.1, SYS1,
CIMAP1A, SERPINI1, WDR35, HERC2P4, RPL34P21, AC002056.3, TRIM68, TRIM6-TRIM34, HIGD1AP10, RP11-144C15.2, CRIP1P2, SRD5A3, RP11-33E24.3, GAPDHP68, RP5-867C24.1, FAR1P1, ECM2, SNX29P1, BNIP3P40, RPL23AP89, RP11-571F15.3, FABP7, MAP9, AP000347.2, RP11-586K12.13,
GUSBP6, PLCXD2, S100Z, CTB-147C22.3, RP11-48B14.1, SLC66A1LP, RP11-454P7.3, ODF2L, GLI2, RINT1, AC108868.3, CAPN14, PAX3, FAM219A, TOR1A, KLF11, ZNF74, RP11-530N7.2, MYCBP2, VN1R85P, RP11-442P12.2, CTA-215D11.4, STK26, CLEC20A, WHAMM,
RP11-804H8.5, ZBTB44, NACAP7, RSBN1L, AF013593.1, TFAM, EEF1B2P3, RPP30, CIAO2A, CTD-2501B8.5, CYP51A1P2, MEIS3, AC105342.1, RP11-4M23.4, EEF1AKMT3, PRCD, RP11-10F11.4, GLB1, CAP2P1, AC104634.3, PMCHL1, TOP2B, TVP23B, SLC25A15, RP11-365H23.1,
SLC38A11, AP000347.4, PAX9, ZKSCAN2, SLC35A1, PGAM1P5, MAPK8, KIDINS220, MESTP3, SPRING1, HNRNPCP2, RP11-641C17.1, NUP42, RPL5P15, AP000275.65, HMGN2P34, TMEM161B, CAPZA2, RP11-522B15.6, RP11-77O7.1, RPL21P71, CTD-2342I9.1, RP11-124L9.6, PPM1G, RPL17P43,
RP11-296O14.1, EFCAB7, AC243756.1, RPL23AP12, CLCC1, SYK, CDK14, PTPRZ1, RP11-364L4.1, DNAJA1P2, ZNF726, ASL, SIK2, UPRT, SLC23A1, RP11-848D3.4, AC092106.1, CCDC150, SUOX, GATD3, BBS7, LL0XNC01-116E7.5, PRIM1, TUSC1, MESD,
HMGN2P30, KCNT1, HSD17B7, PEBP1P2, STAM2, CELF1, DNMT1, RP11-291H24.1, ABCB8, GMPPB, ADCK1, RP11-254G11.1, HNRNPA1P36, KYNUP1, RPL21P119, RP11-428G5.4, TAS2R18P, NAT16, RPL7P17, RP11-236F9.2, ENDOG, PRKAR1B, HNRNPA1P13, USP53, RRAS2,
SMIM8, ZCCHC7, BTBD3, ZNF676, RP11-667K14.8, PRKAB1, RPS3AP42, PDSS2, DYRK1A, RP11-101E3.5, FAHD2B, CRADD, AC096664.1, RP11-420O16.2, CREBL2, POLR2D, GLULP5, TBCCD1, GPR82, PEX11B, RABIF, RP11-330L19.2, ZNF99, DDB2, MARK3,
RBM23, ARMC8, AC010894.4, MLIP, ST20, BOD1L1, GIPC2, LDLRAD3, ARF4P1, CTD-2184D3.1, CAMK2N2, DNAJA1P3, RNF214, MSRB3, LACRT, RP11-741G21.1, RPS26P13, LRRC3C, RIBC2, LL0XNC01-131B10.2, RAPGEF5, SLC9A7, SEC22A, CTC-451A6.5, NUP85

Transcription factor: ZNF502 (zinc finger protein 502)
